# positive regulation of interleukin-15 production

Organism: Gallus gallus
Source: Gene Ontology annotations
Aspect: biological process
Evidence codes: IEA electronic annotation

Any process that activates or increases the frequency, rate, or extent of interleukin-15 production.

Genes annotated directly (1):
- TIRAP (TIR domain containing adaptor protein): involved in, IEA

Identifier: GO:0032738
Synonyms: positive regulation of IL-15 production; up regulation of interleukin-15 production; up-regulation of interleukin-15 production; upregulation of interleukin-15 production
Parent terms: is a positive regulation of cytokine production; is a regulation of interleukin-15 production
Regulates: positively regulates interleukin-15 production
